glucocorticoid deficiency 2
Rattus norvegicus, Rat Genome Database disease ontology annotations

A familial glucocorticoid deficiency that has material basis in homozygous mutation in the MRAP gene, encoding melanocortin-2 receptor accessory protein, on chromosome 21q22.

Identifier: DOID:0061242
Synonyms: familial glucocorticoid deficiency 2; FGD2; GCCD2; MRAP-related condition
Parent terms: is a autosomal recessive disease; is a familial glucocorticoid deficiency; is a Adrenal Insufficiency
Evidence codes: ISO sequence orthology; ISS sequence or structural similarity

Genes annotated directly (1):
- Mrap (melanocortin 2 receptor accessory protein): ISO from CTD; ISO from OMIM; ISO from ClinVar PMID:15654338; 1 more
